Organism: Drosophila melanogaster
Source: Gene Ontology annotations
Aspect: molecular function
Evidence codes: EXP inferred from experiment; IDA direct assay; IEA electronic annotation; IMP mutant phenotype

Genes annotated directly (2):
- Smyd5 (SET and MYND domain containing, class 5): enables, IEA
- Set2 (SET domain containing 2): enables, EXP PMID:17560546; IDA (part of chromatin organization) PMID:17936709; IMP PMID:17936709; IEA

GO term: histone H3K36 trimethyltransferase activity
Catalysis of the reaction: L-lysyl36-[histone H3] + 3 S-adenosyl-L-methionine = 3 H+ + N6,N6,N6-trimethyl-L-lysyl36-[histone H3] + 3 S-adenosyl-L-homocysteine. This reaction is the successive addition of three methyl groups to the lysine residue at position 36 of histone H3, producing histone H3K36me3.
Identifier: GO:0140955
Synonyms: histone H3K36 mono/di/trimethylase activity; histone H3K36 trimethylase activity; histone lysine N-trimethyltransferase activity (H3-K36 specific)
Parent terms: is a histone H3K36 methyltransferase activity
